Organism: Mus musculus
Source: TransmiR v3, literature

Activated microRNAs (1):
- mmu-mir-455: MIN6, EMSA; PMID 35029277

Transcription factor: Egr2 (early growth response 2)
